Organism: Schizosaccharomyces pombe
Source: PomBase single-locus phenotype annotations

Genes whose perturbation gives this phenotype (1):
- mss116 (ATP-dependent RNA helicase Mss116): mss116delta (deletion, Particle size and count assay) PMID:38604460

Phenotype: FYPO:0010118
Identifier: FYPO:0010118
